Disease: Sparse hair
Species: Homo sapiens
Database: DisGeNET, all sources
UMLS: C1837770
Class: Finding

Score 0.1 to 0.3 (112):
- ALOX12B (arachidonate 12-lipoxygenase, 12R type)
- ATP6V1A (ATPase H+ transporting V1 subunit A)
- ATP6V1E1 (ATPase H+ transporting V1 subunit E1)
- ATP7A (ATPase copper transporting alpha)
- BCS1L (BCS1 ubiquinol-cytochrome c reductase complex chaperone)
- BRCA1 (BRCA1 DNA repair associated)
- BRAF (B-Raf proto-oncogene, serine/threonine kinase)
- CBL (Cbl proto-oncogene)
- CDH1 (cadherin 1)
- ERCC8 (ERCC excision repair 8, CSA ubiquitin ligase complex subunit)
- DKC1 (dyskerin pseudouridine synthase 1)
- ERCC2 (ERCC excision repair 2, TFIIH core complex helicase subunit)
- ERCC6 (ERCC excision repair 6, chromatin remodeling factor)
- EXT2 (exostosin glycosyltransferase 2)
- EZH2 (enhancer of zeste 2 polycomb repressive complex 2 subunit)
- GJA1 (gap junction protein alpha 1)
- GJB2 (gap junction protein beta 2)
- BRF1 (BRF1 general transcription factor IIIB subunit)
- HPD (4-hydroxyphenylpyruvate dioxygenase)
- HRAS (HRas proto-oncogene, GTPase)
- HSPA9 (heat shock protein family A (Hsp70) member 9)
- RBPJ (recombination signal binding protein for immunoglobulin kappa J region)
- KRAS (KRas proto-oncogene, GTPase)
- LMNA (lamin A/C)
- SMAD4 (SMAD family member 4)
- MSX1 (msh homeobox 1)
- NFKBIA (NFKB inhibitor alpha)
- NOTCH1 (notch receptor 1)
- NRAS (NRAS proto-oncogene, GTPase)
- PARN (poly(A)-specific ribonuclease)
- PDGFRB (platelet derived growth factor receptor beta)
- PPP1CB (protein phosphatase 1 catalytic subunit beta)
- MAP2K1 (mitogen-activated protein kinase kinase 1)
- MAP2K2 (mitogen-activated protein kinase kinase 2)
- NECTIN1 (nectin cell adhesion molecule 1)
- PYCR1 (pyrroline-5-carboxylate reductase 1)
- ALDH18A1 (aldehyde dehydrogenase 18 family member A1)
- RMRP (RNA component of mitochondrial RNA processing endoribonuclease)
- SKIC2 (SKI2 subunit of superkiller complex)
- SMARCA2 (SWI/SNF related BAF chromatin remodeling complex subunit ATPase 2)
- ST14 (ST14 transmembrane serine protease matriptase)
- SULT2B1 (sulfotransferase family 2B member 1)
- TERC (telomerase RNA component)
- TERT (telomerase reverse transcriptase)
- TGM1 (transglutaminase 1)
- TRPS1 (transcriptional repressor GATA binding 1)
- XRCC4 (X-ray repair cross complementing 4)
- RNF113A (ring finger protein 113A)
- OFD1 (OFD1 centriole and centriolar satellite protein)
- IKBKG (inhibitor of nuclear factor kappa B kinase regulatory subunit gamma)
- TP63 (tumor protein p63)
- CACNA1G (calcium voltage-gated channel subunit alpha1 G)
- SLC7A7 (solute carrier family 7 member 7)
- PIGQ (phosphatidylinositol glycan anchor biosynthesis class Q)
- RECQL4 (RecQ like helicase 4)
- PIGL (phosphatidylinositol glycan anchor biosynthesis class L)
- SKIC3 (SKI3 subunit of superkiller complex)
- PTDSS1 (phosphatidylserine synthase 1)
- MED12 (mediator complex subunit 12)
- PQBP1 (polyglutamine binding protein 1)
- ZMPSTE24 (zinc metallopeptidase STE24)
- SEC23A (SEC23 homolog A, COPII component)
- GJB6 (gap junction protein beta 6)
- PNPLA6 (patatin like domain 6, lysophospholipase)
- SATB2 (SATB homeobox 2)
- EXOSC2 (exosome component 2)
- ATP6V0A2 (ATPase H+ transporting V0 subunit a2)
- POC1A (POC1 centriolar protein A)
- KIFBP (kinesin family binding protein)
- ABCA12 (ATP binding cassette subfamily A member 12)
- TINF2 (TERF1 interacting nuclear factor 2)
- SLC25A24 (solute carrier family 25 member 24)
- IFT52 (intraflagellar transport 52)
- RTEL1 (regulator of telomere elongation helicase 1)
- RIN2 (Ras and Rab interactor 2)
- DLL4 (delta like canonical Notch ligand 4)
- WRAP53 (WD repeat containing antisense to TP53)
- NOP10 (NOP10 ribonucleoprotein)
- NHP2 (NHP2 ribonucleoprotein)
- FRMD4A (FERM domain containing 4A)
- IFT122 (intraflagellar transport 122)
- TTC7A (tetratricopeptide repeat domain 7A)
- GATAD2B (GATA zinc finger domain containing 2B)
- ARHGAP31 (Rho GTPase activating protein 31)
- WDR35 (WD repeat domain 35)
- DOCK6 (dedicator of cytokinesis 6)
- WDR19 (WD repeat domain 19)
- ALOXE3 (arachidonate epidermal lipoxygenase 3)
- BCORL1 (BCL6 corepressor like 1)
- PORCN (porcupine O-acyltransferase)
- USB1 (U6 snRNA biogenesis phosphodiesterase 1)
- DCAF17 (DDB1 and CUL4 associated factor 17)
- CTC1 (CST telomere replication complex component 1)
- WNT10A (Wnt family member 10A)
- MED25 (mediator complex subunit 25)
- PHF6 (PHD finger protein 6)
- PPP1R15B (protein phosphatase 1 regulatory subunit 15B)
- UBE3B (ubiquitin protein ligase E3B)
- IFT43 (intraflagellar transport 43)
- KRT71 (keratin 71)
- TWIST2 (twist family bHLH transcription factor 2)
- SDR9C7 (short chain dehydrogenase/reductase family 9C member 7)
- CYP4F22 (cytochrome P450 family 4 subfamily F member 22)
- B3GALT6 (beta-1,3-galactosyltransferase 6)
- EDARADD (EDAR associated via death domain)
- DNAJC21 (DnaJ heat shock protein family (Hsp40) member C21)
- MPLKIP (M-phase specific PLK1 interacting protein)
- ESCO2 (establishment of sister chromatid cohesion N-acetyltransferase 2)
- KCTD1 (potassium channel tetramerization domain containing 1)
- EOGT (EGF domain specific O-linked N-acetylglucosamine transferase)
- NIPAL4 (NIPA like domain containing 4)
- LIPN (lipase family member N)
